# regulation of intracellular signal transduction

Organism: Homo sapiens
Source: Harmonizome dataset GO Biological Process Annotations 2015
Set type: biological process

Any process that modulates the frequency, rate or extent of intracellular signal transduction. (Gene Ontology, GO_1902531)

Genes (1297):
A2M, ABCA1, ABCA7, ABL1, ABL2, ABR, ABRA, ACKR3, ADA, ADAM8, ADAM9, ADCYAP1, ADGRG1, ADIPOQ, ADIPOR1, ADORA1, ADORA2B, ADORA3, ADRA1A, ADRA1B, ADRA2A, ADRA2B, ADRA2C, ADRB1, ADRB2,
ADRB3, AGT, AIDA, AIP, AJUBA, AKAP11, AKAP12, AKAP13, AKAP3, AKAP4, AKAP5, AKAP6, AKR1C2, AKR1C3, AKT1, AKT1S1, ALK, ALOX12B, ALOX15, ALS2, AMBP, ANGPT1, ANKRD1, ANKRD17, ANKRD26,
ANKRD54, ANKRD6, APC, APIP, APOA1, APOC3, APOE, APOL3, ARAF, ARAP1, ARAP2, ARAP3, ARF6, ARHGAP1, ARHGAP10, ARHGAP11A, ARHGAP11B, ARHGAP12, ARHGAP15, ARHGAP17, ARHGAP18, ARHGAP19, ARHGAP20, ARHGAP22, ARHGAP23,
ARHGAP24, ARHGAP25, ARHGAP26, ARHGAP29, ARHGAP30, ARHGAP31, ARHGAP32, ARHGAP33, ARHGAP35, ARHGAP36, ARHGAP39, ARHGAP4, ARHGAP44, ARHGAP45, ARHGAP5, ARHGAP6, ARHGAP8, ARHGAP9, ARHGDIA, ARHGDIB, ARHGDIG, ARHGEF11, ARHGEF12, ARHGEF16, ARHGEF17,
ARHGEF18, ARHGEF2, ARHGEF3, ARHGEF6, ARHGEF7, ARHGEF9, ARL2BP, ARL6IP5, ARRB1, ARRB2, ASH1L, ATM, ATP2B4, ATP2C1, ATP6AP1, ATP6AP2, ATR, AVPI1, AXIN1, AXL, BAD, BAG4, BAG5, BANK1, BAX,
BCAP31, BCL10, BCL2, BCL2A1, BCL2L1, BCL2L10, BCL2L11, BCL2L12, BCL2L2, BCL3, BCL6, BCLAF1, BCR, BDKRB2, BID, BIRC2, BIRC3, BIRC7, BMAL1, BMF, BMP10, BMP15, BMP2, BMP3, BMP4,
BMP5, BMP6, BMP7, BMP8A, BMP8B, BMPER, BRAF, BRD4, BST2, BTRC, BUB1, C18orf32, C1QBP, C1QL4, C1QTNF1, C1QTNF12, C1QTNF2, C1QTNF3, C5, C5AR1, C5AR2, CAMK2D, CANT1, CAPN3, CARD10,
CARD11, CARD14, CARD19, CARD8, CARD9, CARTPT, CASP1, CASP10, CASP8, CAT, CAV1, CAV2, CAV3, CAVIN3, CBL, CBLC, CC2D1A, CCAR2, CCDC22, CCL19, CCL21, CCL3, CCL5, CCN1, CCN2,
CCNQ, CCR1, CCR7, CD24, CD27, CD28, CD300A, CD36, CD3E, CD4, CD40, CD44, CD74, CD81, CD8A, CDC34, CDC42, CDH13, CDH2, CDK1, CDK10, CDK12, CDK5RAP3, CDKN2D, CDON,
CFLAR, CHD5, CHI3L1, CHN1, CHN2, CHP1, CHP2, CHUK, CIB1, CISH, CLCF1, CLEC6A, CLU, CMKLR1, CMYA5, CNKSR3, CNTF, COL3A1, COPS5, COPS8, CREB3, CREB3L1, CRHR2, CRIPTO, CRK,
CRKL, CRLF1, CRLF3, CRTC3, CSF1, CSF1R, CSF2, CSF3, CSK, CSPG4, CTF1, CTH, CTNNB1, CUL3, CXCL10, CXCL11, CXCL12, CXCL9, CXCR4, CXXC5, CYLD, CYP1B1, CYSLTR2, DAB1, DAB2,
DAB2IP, DACT1, DAG1, DAPK2, DAXX, DBNL, DCC, DDIT3, DDIT4, DDRGK1, DDX3X, DDX5, DDX60, DENND1A, DENND4B, DEPDC1B, DEPDC7, DEPTOR, DGKI, DGKZ, DHX58, DIPK2A, DIRAS1, DIRAS2, DIXDC1,
DLC1, DLG1, DNAJA1, DNAJC27, DNM1L, DOT1L, DRD2, DRD3, DRD4, DSTYK, DUSP1, DUSP10, DUSP14, DUSP15, DUSP16, DUSP18, DUSP19, DUSP2, DUSP21, DUSP22, DUSP26, DUSP3, DUSP4, DUSP5, DUSP6,
DUSP7, DUSP8, DUSP9, DVL2, DVL3, DYRK1A, ECM1, ECT2, EDA, EDA2R, EDAR, EDN1, EDN3, EDNRA, EEF1D, EEF1E1, EFNA1, EGF, EGFR, EI24, EIF2AK2, EIF2AK3, ELANE, ELL3, ELP2,
ENTPD5, EPGN, EPHA2, EPHA4, EPHA7, EPHA8, EPHB1, EPO, EPS8L1, EPS8L2, ERBB2, ERBB3, ERBB4, ERCC6, EREG, ERP29, ESR1, EZH2, F10, F2, F2R, F2RL1, F3, F7, FADD,
FAF1, FAM110C, FAM13A, FAM13B, FASLG, FBH1, FBP1, FBXL2, FBXO9, FBXW11, FBXW7, FCER1A, FFAR4, FGA, FGB, FGD1, FGD2, FGD3, FGD4, FGF1, FGF10, FGF16, FGF18, FGF19, FGF2,
FGF20, FGF21, FGF23, FGF4, FGF9, FGFR1, FGFR2, FGFR3, FGFR4, FGG, FGR, FIGNL1, FIS1, FKBP1A, FKTN, FLCN, FLNA, FLOT1, FLT1, FLT3, FLT4, FNIP1, FOXM1, FOXO1, FPR1,
FRS2, FYN, FZD10, FZD4, FZD5, FZD7, FZD8, G2E3, G3BP2, GAB1, GADD45A, GADD45B, GADD45G, GAREM1, GAS6, GATA3, GBA1, GCG, GCNT2, GDF1, GDF10, GDF11, GDF15, GDF2, GDF3,
GDF5, GDF6, GDF7, GDF9, GDI1, GDI2, GH1, GHR, GHRL, GIP, GJA1, GLIPR2, GMIP, GNA12, GNAI2, GNG3, GOLPH3, GOLT1B, GPAT3, GPD1L, GPER1, GPR143, GPR183, GPR37, GPR37L1,
GPR55, GPRC5B, GPS1, GPS2, GPX1, GRB2, GREM1, GRIK2, GRIN2B, GRINA, GRM1, GRM4, GRM5, GSDME, GSK3A, GSK3B, GSTP1, HACD3, HAP1, HAX1, HBEGF, HCST, HDAC2, HDAC3, HERPUD1,
HES1, HES5, HEXIM1, HGF, HGS, HIC1, HIF1A, HIPK2, HIPK3, HIPK4, HMGCR, HMOX1, HPSE, HPX, HRAS, HRH4, HSPB1, HTR2A, HTR2B, HTR2C, HTR6, HTRA2, HTT, HYAL2, HYOU1,
ICAM1, ICMT, ID1, IFNA2, IFNG, IFNL1, IGBP1, IGF1, IGF1R, IGF2, IGFBP3, IGFBP4, IGFBP5, IKBKB, IKBKE, IKBKG, IL10, IL11, IL12A, IL12B, IL13, IL15, IL18, IL18R1, IL19,
IL1A, IL1B, IL1RN, IL2, IL20, IL20RA, IL21, IL22RA2, IL23A, IL23R, IL24, IL26, IL3, IL31RA, IL33R, IL4, IL5, IL6, IL6R, IL6ST, ILK, ING2, INHA, INHBA, INHBB,
INHBC, INHBE, INPP4B, INPP5B, INPP5F, INPP5K, INS, INSR, IQGAP3, IRAK1, IRAK2, IRAK3, IRAK4, IRF3, ISL1, ITCH, ITGA1, ITGA3, ITGAL, ITGB1, ITGB1BP1, ITPKB, ITPR1, ITSN1, IVNS1ABP,
JAK2, KALRN, KANK1, KCTD13, KDM1A, KDR, KIDINS220, KIF14, KISS1R, KIT, KITLG, KL, KLB, KLF4, KMT5A, KRAS, KSR1, L1CAM, LAMTOR1, LAMTOR2, LAMTOR3, LAMTOR4, LAMTOR5, LAX1, LCK,
LEFTY1, LEFTY2, LEMD2, LEP, LEPROT, LGALS1, LGALS9, LHCGR, LIF, LIMD1, LITAF, LMBRD1, LMCD1, LMO3, LPAR1, LPAR2, LPAR3, LRRK1, LRRK2, LTBR, LTF, LURAP1, LYN, MADD, MAGED1,
MAGI2, MAGI3, MALT1, MAP2K1, MAP2K2, MAP2K3, MAP2K4, MAP2K5, MAP2K6, MAP2K7, MAP3K1, MAP3K10, MAP3K11, MAP3K12, MAP3K13, MAP3K14, MAP3K15, MAP3K19, MAP3K2, MAP3K20, MAP3K21, MAP3K3, MAP3K4, MAP3K5, MAP3K6,
MAP3K7, MAP3K8, MAP3K9, MAP4K1, MAP4K2, MAP4K4, MAP4K5, MAPK1, MAPK10, MAPK11, MAPK14, MAPK3, MAPK7, MAPK8IP1, MAPK8IP2, MAPK8IP3, MAPK9, MAPKAP1, MAPKAPK2, MAPKAPK3, MAPKAPK5, MARVELD3, MAS1, MAVS, MBIP,
MC1R, MCF2, MCF2L, MCL1, MDFI, MDFIC, MDM2, MECOM, MEF2C, MEIS3, MEN1, MET, MFN2, MGRN1, MIB2, MID1, MID2, MIER1, MIF, MINK1, MISO1, MLST8, MMD2, MMP3, MMP9,
MOS, MST1R, MSTN, MSX1, MT3, MTDH, MTOR, MUC1, MUC20, MUL1, MYADM, MYC, MYD88, MYDGF, MYO5A, MYO9A, MYO9B, MYOC, MYORG, NACC2, NBR1, NCK1, NCOR1, NDFIP1, NDFIP2,
NDRG2, NDRG4, NDUFA13, NDUFS3, NEDD4, NEK1, NEK10, NEK6, NEK8, NENF, NET1, NEUROD1, NEUROD2, NF1, NF2, NFAT5, NFE2L2, NFKBIA, NFKBID, NGEF, NGF, NHERF1, NHERF2, NKX3-1, NLGN1,
NLRC3, NLRP12, NLRP3, NLRP6, NLRX1, NME5, NOC2L, NOD1, NOD2, NODAL, NOL3, NONO, NOS1AP, NOTCH1, NOTCH2, NOX1, NOX4, NPFFR2, NPNT, NRAS, NRG1, NRK, NRP1, NTF3, NTRK1,
NTRK2, NTRK3, NUAK1, NUAK2, NUP62, OBSCN, OCRL, OGT, OLFM4, OPA1, OPHN1, OPRM1, OPTN, OSBPL8, OSM, OTUD7B, P2RX2, P2RX3, P2RX4, P2RX5, P2RX7, P2RY1, P4HB, PAFAH1B1, PAK1,
PAK3, PAQR3, PARK7, PARL, PBK, PDCD10, PDCD4, PDCD6, PDE10A, PDE3B, PDE4A, PDE4D, PDE5A, PDE6G, PDE6H, PDGFA, PDGFB, PDGFRA, PDGFRB, PDIA2, PDILT, PDPK1, PDX1, PELI1, PELI2,
PELI3, PER1, PEX5L, PF4, PGAP2, PHLDA3, PIAS4, PIGU, PIK3AP1, PIK3CB, PIK3CG, PIK3IP1, PIK3R2, PIK3R5, PIK3R6, PIM2, PIN1, PINK1, PJA2, PKD2, PKHD1, PKN1, PLA2G1B, PLA2G2A, PLA2G5,
PLA2G6, PLA2R1, PLAGL2, PLAUR, PLCB1, PLCE1, PLCG1, PLEK, PLEKHA1, PLEKHF1, PLEKHG2, PLEKHG5, PLK2, PLXNB1, PMAIP1, PPARD, PPEF2, PPIF, PPM1A, PPM1B, PPP1R16B, PPP2CA, PPP2CB, PPP2R1A, PPP5C,
PRDX1, PRKAA1, PRKAA2, PRKCA, PRKCB, PRKCD, PRKCE, PRKCZ, PRKD1, PRKD2, PRKN, PRKRA, PRL, PRNP, PROK1, PROK2, PRR5, PRR5L, PSAP, PSEN1, PSMD10, PTEN, PTGIR, PTGS2, PTK2,
PTK2B, PTPN1, PTPN11, PTPN13, PTPN2, PTPN6, PTPRJ, PTPRR, PXN, PYCARD, RABGEF1, RAC1, RAC2, RAC3, RACGAP1, RACK1, RAD9A, RAF1, RALBP1, RALGPS1, RANBP9, RAP1A, RAP1B, RAP2A, RAPGEF1,
RAPGEF2, RARA, RASA1, RASA2, RASA3, RASA4, RASAL1, RASAL2, RASAL3, RASD2, RASGEF1A, RASGRF1, RASGRF2, RASGRP1, RASGRP4, RASSF2, RBCK1, RC3H1, RC3H2, RCAN1, RCAN2, RCAN3, REL, RELA, RELN,
REN, RFFL, RGN, RGS14, RGS2, RGS3, RGS4, RHEB, RHOA, RHOB, RHOBTB1, RHOBTB2, RHOC, RHOD, RHOF, RHOG, RHOH, RHOJ, RHOQ, RHOT1, RHOT2, RHOU, RHOV, RICTOR, RINT1,
RIPK1, RIPK2, RIPK3, RNF149, RNF31, RNF34, RNF41, RORA, ROS1, RPS27A, RPS6KA6, RPTOR, RRAGA, RRAGB, RRAGC, RRAGD, RRAS, RRM2B, RRN3, RYK, S100A12, S100A13, S100A4, S100A7, S100A8,
S100A9, S100B, S1PR2, SAA1, SASH1, SBK2, SCAI, SCIMP, SDCBP, SECTM1, SELENOS, SELP, SEMA4C, SEMA4D, SEMA5A, SEMA7A, SENP2, SEPTIN4, SERINC3, SERPINA12, SERPINB3, SERPINE2, SERPINF2, SESN1, SESN3,
SEZ6, SEZ6L, SFPQ, SFRP1, SFRP2, SFRP5, SGSM3, SH2B2, SH3BP4, SH3RF1, SHARPIN, SHC1, SHC2, SHISA5, SHOC2, SIAH1, SIRT1, SKIL, SLA2, SLC20A1, SLC35B2, SLC38A9, SLC44A2, SLC9A1, SLIT2,
SMPD1, SMYD2, SNAI1, SNAI2, SNF8, SOCS1, SOCS2, SOCS3, SOCS4, SOCS5, SOCS6, SOCS7, SOD1, SOD2, SORBS3, SORL1, SOS1, SOS2, SOX11, SOX2, SOX9, SPAG9, SPHK1, SPHKAP, SPINK1,
SPOP, SPRED1, SPRED2, SPRED3, SPRY1, SPRY2, SPRY4, SQSTM1, SRC, SRGAP1, SRGAP2, SRGAP3, SSTR4, SSX2IP, ST20, STAMBP, STARD13, STARD8, STAT1, STEAP3, STK11, STK25, STK3, STK38, STK40,
STMN3, STRA6, STYX, SYDE1, SYDE2, SYK, SYNGAP1, SYVN1, TAB1, TAB2, TAB3, TAF9, TAF9B, TAGAP, TAOK1, TAOK2, TAOK3, TBC1D10C, TBC1D7, TBK1, TBX1, TCF7L2, TEK, TELO2, TENM1,
TERF2IP, TFF2, TFG, TGFA, TGFB1, TGFB2, TGFB3, TGFBR1, TGM2, THBS1, THPO, TIAM1, TIAM2, TICAM1, TIMP2, TIPE1, TIRAP, TLE1, TLR2, TLR3, TLR4, TLR6, TLR7, TLR9, TMBIM4,
TMBIM6, TMED4, TMEM101, TMEM127, TMEM161A, TMEM9B, TNF, TNFAIP1, TNFAIP3, TNFRSF10A, TNFRSF10B, TNFRSF11A, TNFRSF19, TNFRSF1A, TNFSF10, TNFSF11, TNFSF14, TNFSF15, TNIK, TNIP1, TNIP2, TNIP3, TNK1, TNXB, TP53,
TP73, TPD52L1, TPT1, TRADD, TRAF2, TRAF3IP2, TRAF4, TRAF5, TRAF6, TRAF7, TRAP1, TRAT1, TREM2, TRIAP1, TRIB1, TRIB2, TRIB3, TRIM13, TRIM15, TRIM22, TRIM24, TRIM25, TRIM32, TRIM38, TRIM40,
TRIM5, TRIM59, TRIM62, TRIM67, TRIM8, TRIO, TRIP10, TRIP6, TSC1, TSC2, TSG101, TSPAN6, TSPYL5, TTI1, TWIST1, TXN, UACA, UBA52, UBB, UBC, UBD, UBE2B, UBE2N, UBE3A, UBQLN1,
UBR1, UBR2, UCHL1, ULK4, UNC5B, UNC5CL, URI1, USP17L2, USP47, VANGL2, VAPA, VAV1, VAV2, VAV3, VDAC2, VEGFA, VNN1, VRK2, VRK3, WFS1, WLS, WNK2, WNT11, WNT16, WNT5A,
WNT7A, WNT7B, WTIP, WWC1, WWC2, WWC3, XBP1, XDH, XIAP, YBX3, YWHAB, ZAP70, ZDHHC13, ZDHHC17, ZEB2, ZFAND6, ZFP91, ZMYND11, ZNF385A, ZNF622, ZNF675, ZP3

Link: http://amigo.geneontology.org/amigo/term/GO:1902531
